Impaired Righting Response MP:0001523
Mus musculus, Enrichr library MGI Mammalian Phenotype Level 4 2024

Set type: genes associated with a phenotype
Resource: http://www.informatics.jax.org/

Genes (161):
Tubb4a, Hexb, Nptn, Sod2, Foxa2, Rora, Gabrg2, Spag17, Itpr1, Srbd1, Clcn1, Postn, Sox2, Agbl1, Rnd3, Lpgat1, Atp2a2, Slc24a5, Epgn, Lepr, CCL18, Slc6a5, Pkp4, Ipp, Otop1,
Foxp2, Bdnf, Trf, Svop, Shank3, Prepl, Chn1, Shank2, AU040320, Tpk1, Gch1, Trib2, Slc8b1, Lgi4, Pmp22, Kmt2d, Atp2b1, Atp1b2, Ush1c, En2, Avp, CCL13, Vamp1, Wars1, Whrn,
Kcnq1, Abcd3, Tnnc1, Jup, Plod2, Ntrk2, Cimap1d, Ucp2, Wfs1, Epha10, Pou4f1, Nr4a2, Kcnj6, Alg2, Glrb, Mmaa, Prss2, Klf7, Idh3b, Dnajc5, Cacnb4, Prrt2, Zfp689, Myo7a, Vegfb,
Fastkd5, Mcoln3, Pcdh15, Prpf6, Reln, Tent5a, Grm1, Catsperz, Cacna1a, Mdk, Dab1, Slc30a4, Gnao1, Ltn1, Utp4, Noxo1, Atcay, Rnf25, Hnrnpu, Zic4, Grm7, Eogt, Abcg8, Fgf7, Rxylt1,
Afg3l2, Zic1, Ydjc, Glra1, Matr3, Chd7, Ca3, Polr1c, Ighmbp2, Otog, Nek11, Hecw1, Hsd17b1, Fbxo10, Cul3, Kcne1, Bsn, Hipk4, Stat1, Vegfa, Cfl2, Tpo, Eef1b2, Ache, Myo5a,
Kcnj10, Cyba, Inpp4a, Rnf217, Sall3, Atp6v0a1, Gnas, Scn10a, Scn1a, Six1, Grid2, Inhbb, Napa, Fgf3, Grin1, Serpinb5, Galc, Gcdh, Igsf11, Selenop, Cacng2, Efnb3, Nr2f1, Cdh23, Nt5dc2,
Maoa, Scx, Atp2b2, Hapln1, ARF2P, Pfdn6, Lmx1a, Ndufs4, Gnb1, Bmal1, Dst
